GO term: porphyrin-containing compound biosynthetic process
Species: Saccharomyces cerevisiae S288C
Database: Gene Ontology annotations
Description: The chemical reactions and pathways resulting in the formation of any member of a large group of derivatives or analogs of porphyrin. Porphyrin consists of a ring of four pyrrole nuclei linked each to the next at their alpha positions through a methine group.
Identifier: GO:0006779
Parent terms: is a porphyrin-containing compound metabolic process; is a tetrapyrrole biosynthetic process
Child terms with annotated genes: uroporphyrinogen III biosynthetic process (1); heme biosynthetic process (16)
Aspect: biological process
Evidence codes: IEA electronic annotation

Genes annotated directly (3):
- HEM14 (oxygen-dependent protoporphyrinogen oxidase): involved in, IEA
- HEM12 (uroporphyrinogen decarboxylase HEM12): involved in, IEA
- HEM13 (coproporphyrinogen oxidase): involved in, IEA

Further genes annotated to more specific terms (13):
AAC1 COX10 COX15 HEM1 HEM15 HEM2 HEM25 HEM3 HEM4 MET1 MET8 YAH1 YMC1
